Organism: Homo sapiens
Source: Harmonizome dataset Sanger Dependency Map Cancer Cell Line Proteomics
Set type: cell line
Association: gene-cell line associations by differential expression of genes across cell lines
Measurement: protein expression by mass spectrometry

Higher abundance (99):
- TFAP2D (transcription factor AP-2 delta)
- CXCL11 (C-X-C motif chemokine ligand 11)
- USF2 (upstream transcription factor 2, c-fos interacting)
- HNRNPA0 (heterogeneous nuclear ribonucleoprotein A0)
- NDUFA6 (NADH:ubiquinone oxidoreductase subunit A6)
- LOC105369971
- RBMS3 (RNA binding motif single stranded interacting protein 3)
- ZNF512 (zinc finger protein 512)
- BRD3 (bromodomain containing 3)
- DRD2 (dopamine receptor D2)
- TCN1 (transcobalamin 1)
- LUC7L (LUC7 like)
- TMX4 (thioredoxin related transmembrane protein 4)
- DYNLL1P7 (dynein light chain LC8-type 1 pseudogene 7)
- GTF3C1 (general transcription factor IIIC subunit 1)
- HDAC2 (histone deacetylase 2)
- CEP44 (centrosomal protein 44)
- OXLD1 (oxidoreductase like domain containing 1)
- MMP2 (matrix metallopeptidase 2)
- VSNL1 (visinin like 1)
- CDC123 (cell division cycle 123)
- EHMT2 (euchromatic histone lysine methyltransferase 2)
- SP3 (Sp3 transcription factor)
- KIF21A (kinesin family member 21A)
- USP36 (ubiquitin specific peptidase 36)
- TRIO (trio Rho guanine nucleotide exchange factor)
- GMPPA (GDP-mannose pyrophosphorylase A)
- NDUFB2 (NADH:ubiquinone oxidoreductase subunit B2)
- POLDIP3 (DNA polymerase delta interacting protein 3)
- CEP295NL (CEP295 N-terminal like)
- MRPL42 (mitochondrial ribosomal protein L42)
- NDUFB1 (NADH:ubiquinone oxidoreductase subunit B1)
- MRPL30 (mitochondrial ribosomal protein L30)
- DPYD (dihydropyrimidine dehydrogenase)
- TTC22 (tetratricopeptide repeat domain 22)
- MED12 (mediator complex subunit 12)
- PRKCA (protein kinase C alpha)
- DPP7 (dipeptidyl peptidase 7)
- MTRF1L (mitochondrial translation release factor 1 like)
- BCKDHA (branched chain keto acid dehydrogenase E1 subunit alpha)
- VEZF1 (vascular endothelial zinc finger 1)
- DDX60 (DExD/H-box helicase 60)
- AFF4 (ALF transcription elongation factor 4)
- TMT1A (thiol methyltransferase 1A)
- KAT7 (lysine acetyltransferase 7)
- BCKDHB (branched chain keto acid dehydrogenase E1 subunit beta)
- XRCC4 (X-ray repair cross complementing 4)
- GMIP (GEM interacting protein)
- BANP (BTG3 associated nuclear protein)
- DHRS2 (dehydrogenase/reductase 2)
- QRICH1 (glutamine rich 1)
- NCAM1 (neural cell adhesion molecule 1)
- NAA40 (N-alpha-acetyltransferase 40, NatD catalytic subunit)
- ENGASE (endo-beta-N-acetylglucosaminidase)
- NOP53 (NOP53 ribosome biogenesis factor)
- DPCD (deleted in primary ciliary dyskinesia homolog (mouse))
- PTGS1 (prostaglandin-endoperoxide synthase 1)
- UBTF (upstream binding transcription factor)
- ISOC1 (isochorismatase domain containing 1)
- MFAP1 (microfibril associated protein 1)
- ALYREF (Aly/REF export factor)
- MRPS11 (mitochondrial ribosomal protein S11)
- KNG1 (kininogen 1)
- IK (IK cytokine)
- NUMA1 (nuclear mitotic apparatus protein 1)
- MATN2 (matrilin 2)
- SAP130 (Sin3A associated protein 130)
- RBM22 (RNA binding motif protein 22)
- IGF1R (insulin like growth factor 1 receptor)
- TP53I3 (tumor protein p53 inducible protein 3)
- MAST4 (microtubule associated serine/threonine kinase family member 4)
- GCDH (glutaryl-CoA dehydrogenase)
- MBLAC2 (metallo-beta-lactamase domain containing 2)
- HNRNPDL (heterogeneous nuclear ribonucleoprotein D like)
- CEP57 (centrosomal protein 57)
- RNF113A (ring finger protein 113A)
- SLC6A16 (solute carrier family 6 member 16)
- LOC105369341 (uncharacterized LOC105369341)
- CTBP2 (C-terminal binding protein 2)
- BCLAF1 (BCL2 associated transcription factor 1)
- LOC646626
- ACE (angiotensin I converting enzyme)
- SMC1A (structural maintenance of chromosomes 1A)
- NUP88 (nucleoporin 88)
- MATR3 (matrin 3)
- TMA7 (translation machinery associated 7 homolog)
- COQ7 (coenzyme Q7, hydroxylase)
- WIZ (WIZ zinc finger)
- SPRY4 (sprouty RTK signaling antagonist 4)
- UBN2 (ubinuclein 2)
- GLYR1 (glyoxylate reductase 1 homolog)
- ROR2 (ROR family WNT receptor 2)
- ITGA4 (integrin subunit alpha 4)
- VAMP5 (vesicle associated membrane protein 5)
- NOL7 (nucleolar protein 7)
- LDAH (lipid droplet associated hydrolase)
- INO80B (INO80 complex subunit B)
- SAMD1 (sterile alpha motif domain containing 1)
- RSF1 (remodeling and spacing factor 1)

Lower abundance (96):
AAMP ABCF3 ACAA1 AIRIM AMFR APIP ARF6 ARHGAP35 ATP13A3 BAG2 BCL2L11 C1orf174 CD58 CHD8 CHMP7 CHTF18 COPS7A CSNK1D DDX19A DHX29 DLGAP4 DNAJC1 DNLZ DYNLL2 EFCAB5
EFHD2 EIF2B2 EPS15 ESRP2 EZH2 FBXO7 FLII GFPT1 GPD2 GSKIP HAUS8 HELZ HLA-A IDH3A KPNA4 LLGL1 MARK2 MBNL1 MED9 MEPCE METAP2 METTL2B MGAT2 MOCS1 MPDU1
MPRIP MYCBP MYO18A NEDD4L NEO1 NPEPL1 NUBP1 NUF2 PATL1 PDSS1 PER1 PEX1 PIP4K2C PPP2R1B PTGR2 PXN RBP7 RCC1 RPL37 SCYL1 SERF2 SH2D3C SLC23A3 SMG9 SPG7
STOM STX7 SYPL1 TELO2 TH THOC5 TMEM87A TMSB4Y TNPO3 TP53RK TRAFD1 TRAM1 TRIM56 TRMT1L TSR1 TXNL4B UBR5 VIP VPS52 WDHD1 ZKSCAN2

Gene list: NH-12
cell line derived from Neuroblastoma Tumour (Cell Model Passports, SIDM00577)
Link: https://cellmodelpassports.sanger.ac.uk/passports/SIDM00577
